microRNA set: BABAM1
Species: Homo sapiens
Database: miEAA, miRTarBase mature

microRNAs (3):
- hsa-miR-107
- hsa-miR-124-3p
- hsa-miR-26b-5p
